border follicle cell migration
Drosophila melanogaster, Gene Ontology annotations

The directed movement of a border cell through the nurse cells to reach the oocyte. An example of this is found in Drosophila melanogaster.

Identifier: GO:0007298
Parent terms: is a follicle cell of egg chamber migration
Aspect: biological process
Evidence codes: IDA direct assay; IEA electronic annotation; IGI genetic interaction; IMP mutant phenotype

Genes annotated directly (101):
- phtm (phantom): involved in, IMP PMID:24373956
- slbo (slow border cells): involved in, IMP PMID:10949024; IMP PMID:16014514; IMP PMID:16580994; IMP PMID:18477455; 1 more
- btl (breathless): involved in, IMP PMID:7671793
- tai (taiman): involved in, IMP PMID:11163181; IMP PMID:19350016; IMP PMID:31402304
- mys (myospheroid): involved in, IMP PMID:22827336
- Cortactin (cortactin): involved in, IMP PMID:14706700; IMP PMID:20385776
- Raf (Raf oncogene): involved in, IGI with sl PMID:17637670
- usp (ultraspiracle): involved in, IMP PMID:11163181
- shg (shotgun): involved in, IMP PMID:12198500; IMP PMID:16014514; IMP PMID:24855950
- mim (missing-in-metastasis): involved in, IMP PMID:20385776
- nudE (nudE): involved in, IMP PMID:22808215
- Delta (delta): involved in, IMP PMID:17010965
- Sec5 (Secretory 5): involved in, IMP PMID:21149700
- cpb (capping protein beta): involved in, IMP PMID:19576200; IMP PMID:23733343
- Ptpmeg2 (Protein tyrosine phosphatase Meg2): involved in, IMP PMID:22825871
- yki (yorkie): involved in, IMP PMID:23733343
- Burs (Bursicon): involved in, IMP PMID:27130192
- Dsor1 (Downstream of raf1): involved in, IGI with sl PMID:17637670
- Rap1 (Rap1 GTPase): involved in, IMP PMID:29466741
- Pvf1 (PDGF- and VEGF-related factor 1): involved in, IMP PMID:17637670
- shi (shibire): involved in, IMP PMID:15944190
- Rab11 (Rab11): involved in, IMP PMID:21149700; IMP PMID:22825871
- pnut (peanut): involved in, IMP PMID:37329886
- veli (veli): involved in, IMP PMID:23173089
- dop (drop out): involved in, IMP PMID:23173089
- Socs36E (Suppressor of cytokine signaling at 36E): involved in, IMP PMID:23583584
- EcR (Ecdysone receptor): involved in, IMP PMID:11163181; IMP PMID:15944190; IMP PMID:19350016
- ena (enabled): involved in, IMP PMID:19576200; IMP PMID:23733343
- Rho1 (Rho1): involved in, IMP PMID:17652348; IMP PMID:36224221; IMP PMID:37329886
- flr (flare): involved in, IMP PMID:25308079
- RhoL (Rho-like): involved in, IMP PMID:15944190
- par-1 (par-1): involved in, IMP PMID:10101121
- Ced-12 (Ced-12): involved in, IMP PMID:17637670; IMP PMID:18163987
- GMF (Glia maturation factor): involved in, IMP PMID:25308079
- Mhc (Myosin heavy chain): involved in, IMP PMID:16580994; IEA
- spi (spitz): involved in, IMP PMID:11141565
- Rac1 (Rac1): involved in, IMP PMID:15944190; IMP PMID:21149700; IMP PMID:23525006; IMP PMID:36224221
- Cdc42 (Cell division cycle 42): involved in, IMP PMID:36224221
- Lis-1 (Lissencephaly-1): involved in, IMP PMID:22808215
- N (Notch): involved in, IMP PMID:16014514; IMP PMID:17010965
- par-6 (par-6): involved in, IMP PMID:15456726
- Mrtf (Myocardin-related transcription factor): involved in, IMP PMID:15239956
- Rab7 (Rab7): involved in, IMP PMID:22825871
- ex (expanded): involved in, IMP PMID:23733343
- Sec15 (Secretory 15): involved in, IMP PMID:21149700
- cindr (CIN85 and CD2AP related): involved in, IMP PMID:20385776
- Sec8 (Secretory 8): involved in, IMP PMID:21149700
- jar (jaguar): involved in, IMP PMID:12134162
- Pvr (PDGF- and VEGF-receptor related): involved in, IMP PMID:17637670; IMP PMID:23525006; IMP PMID:36224221
- dome (domeless): involved in, IMP PMID:12403714; IMP PMID:15944190
- Shc (SHC-adaptor protein): involved in, IMP PMID:17637670
- apt (apontic): involved in, IMP PMID:18477455
- rhea (rhea): involved in, IMP PMID:22827336
- CASK (CASK): involved in, IMP PMID:23173089
- tsr (twinstar): involved in, IMP PMID:11175754; IMP PMID:21205790
- baz (bazooka): involved in, IMP PMID:15456726; IMP PMID:23173089
- Diap1 (Death-associated inhibitor of apoptosis 1): involved in, IGI with Rac1 PMID:15242648; IMP PMID:15242648
- Dlg5 (Discs large 5): involved in, IMP PMID:23173089
- psidin (phagocyte signaling impaired): involved in, IMP PMID:21406550
- twf (twinfilin): involved in, IMP PMID:20410372
- Stat92E (Signal-transducer and activator of transcription protein at 92E): involved in, IMP PMID:11779460; IMP PMID:19350016
- rk (rickets): involved in, IMP PMID:27130192
- Dhc64C (Dynein heavy chain 64C): involved in, IMP PMID:22808215
- kuz (kuzbanian): involved in, IMP PMID:17010965
- sqh (spaghetti squash): involved in, IMP PMID:12198500
- mir-989 (mir-989 stem loop): involved in, IMP PMID:23843983
- Vav (Vav guanine nucleotide exchange factor): involved in, IDA PMID:23525006
- if (inflated): involved in, IMP PMID:22827336
- Crk (Crk oncogene): involved in, IMP PMID:18163987
- Septin1 (Septin 1): involved in, IMP PMID:37329886
- fz (frizzled): involved in, IMP PMID:17652348
- spoon (spoonbill): involved in, IMP PMID:17492752
- Septin2 (Septin 2): involved in, IMP PMID:37329886
- stai (stathmin): involved in, IMP PMID:16580994; IMP PMID:22808215
- tj (traffic jam): involved in, IMP PMID:23720044
- Pak3 (Pak3): involved in, IMP PMID:36224221
- ab (abrupt): involved in, IMP PMID:19350016
- hop (hopscotch): involved in, IMP PMID:12586061
- dsh (dishevelled): involved in, IMP PMID:17652348
- kibra (kibra): involved in, IMP PMID:23733343
- Ras85D (Ras oncogene at 85D): involved in, IMP PMID:11141565
- Sec6 (Secretory 6): involved in, IMP PMID:21149700
- egh (egghead): involved in, IMP PMID:9012507
- jing (jing): involved in, IMP PMID:11152631
- shd (shade): involved in, IMP PMID:24373956
- bbg (big bang): involved in, IMP PMID:23173089
- Vang (Van Gogh): involved in, IMP PMID:17652348
- Rala (Ras-like protein A): involved in, IMP PMID:18552769
- hpo (hippo): involved in, IMP PMID:23733343
- sl (small wing): involved in, IGI with Raf PMID:17637670; IGI with Dsor1 PMID:17637670
- upd1 (unpaired 1): involved in, IMP PMID:12586061
- brn (brainiac): involved in, IMP PMID:9012507
- CalpB (Calpain-B): involved in, IMP PMID:22827336
- aop (anterior open): involved in, IMP PMID:16014514; IMP PMID:16580994
- dor (deep orange): involved in, IMP PMID:15944190
- wts (warts): involved in, IMP PMID:23733343; IMP PMID:28174264
- rols (rolling pebbles): involved in, IMP PMID:16580994
- Egfr (Epidermal growth factor receptor): involved in, IMP PMID:11141565; IGI with Vav PMID:23525006; IMP PMID:36224221
- zip (zipper): involved in, IMP PMID:10101121; IEA
- mbc (myoblast city): involved in, IMP PMID:18163987
- Rab5 (Rab5): involved in, IMP PMID:15944190; IMP PMID:16014514; IMP PMID:21149700; IMP PMID:22825871
